heart septal defect
Xenopus tropicalis, Alliance of Genome Resources disease annotations

Abnormalities in any part of the HEART SEPTUM resulting in abnormal communication between the left and the right chambers of the heart. The abnormal blood flow inside the heart may be caused by defects in the ATRIAL SEPTUM, the VENTRICULAR SEPTUM, or both.

Identifier: DOID:1681
Synonyms: cardiac septal defects; congenital heart septal defects; congenital septal defect of heart; heart septal defects; septal defect
Parent terms: is a congenital heart disease
Child terms with annotated genes: syndromic microphthalmia 2 (1); ventricular septal defect (45); atrial heart septal defect (30)
Evidence codes: IEA electronic annotation

Associated genes (6):
- bmpr2 (bone morphogenetic protein receptor type II): implicated via orthology, IEA based on BMPR2 (Hsa)
- creld1 (cysteine rich with EGF-like domains 1): implicated via orthology, IEA based on CRELD1 (Hsa)
- mtrr (5-methyltetrahydrofolate-homocysteine methyltransferase reductase): implicated via orthology, IEA based on MTRR (Hsa)
- nkx2-5 (NK2 homeobox 5): implicated via orthology, IEA based on NKX2-5 (Hsa)
- nkx2-6 (NK2 homeobox 6): implicated via orthology, IEA based on NKX2-6 (Hsa)
- tbx2 (T-box 2): implicated via orthology, IEA based on TBX2 (Hsa)

Further genes annotated to more specific terms (56):
actc1, bcor, bmp10, bmp4, ccdc22, ccn1, cited2, cripto.2, dnah11, dnah5, dock1, dpysl5, ece1, ephb4, evc, fgf8, flt4, gata4, gata5, gata6, gja1, gja5, glyr1, helq, hey2,
hira, ift172, igf2, invs, isl1, jag1, LOC100485637, mdfic, mks1, mmp9.2, mthfd1, mthfr, nfatc1, nr1d2, nrp1, ntf3, phc1, popdc1, ptpn11, recql4, sall4, sos1, tbx1, tbx20, tbx5,
tcf21, tdgf1.3, txnl4a, vps35l, washc5, zfpm2
